Organism: Mus musculus
Source: CellMarker 2.0
Tissue: Intestinal crypt
Condition: Intestinal tumour

Marker genes (1):
- lysozyme: experiment (PMID 32322056)

Cell type: Paneth cell, Intestinal crypt, Intestinal tumour
Cell Ontology: CL:0000510
Papers: Paracrine orchestration of intestinal tumorigenesis by a mesenchymal niche. Nature 2020 (PMID 32322056)
